Phenotype: granular layer valvula cerebelli
Species: Danio rerio
Database: ZFIN single-gene phenotypes, by affected structure or process
Description: Portion of tissue which is part of the valvula cerebelli and consists largely of axons and dendrites.
Identifier: ZFA:0000766
Parent terms: is a anatomical entity; is a portion of tissue; part of valvula cerebelli
Child terms with annotated genes: cerebellar granule cell (9)
Aspect: zebrafish anatomy

Genes whose perturbation gives this phenotype (1):
- chmp1a (charged multivesicular body protein 1A): (decreased size) WT + MO1-chmp1a ZDB-PUB-121012-1

Further genes annotated to more specific terms (9):
atg4da atxn7 cfdp1 col4a5 col4a6 klf8 polr3b reln znhit3
